Organism: Homo sapiens
Source: DisGeNET, all sources
Class: Mental or Behavioral Dysfunction

Score 0.3 or more (1):
CACNA1C

Score below 0.1, mostly text-mined (19):
ARSD HSPA4 CHRNA4 CRHBP NR3C1 GRM5 MPI OPRL1 PNOC PMM2 RAC1 SLC6A3 TMEM11 NOL3 PPARGC1A KLK8 FGF21 TPH2 OPN5

Disease: Stress Disorders, Traumatic
UMLS: C0038441
